jag1b
Danio rerio, FishEnrichr library GO Biological Process 2018

Set type: genes annotated to a Gene Ontology biological process

Genes (53):
tal1, pkd1a, kremen1, aldh8a1, lrp5, dkk1b, raraa, mapk10, ptf1a, thrab, sart3, mcm2, dhps, aldh1a2, uhrf1, gli1, ccl25a, nr2e3, eif3i, nos1, supv3l1, gata5, etsrp, thraa, lef1,
fads2, hnf1ba, epcam, celf1, fgf10a, fgfr1a, nrp1a, mtch2, rarab, rdh1, sox32, ptger2a, ehmt2, ptgs2a, jag2b, il7r, fgf10b, mc2r, gata4, angptl3, vegfaa, ntn1a, tomm22, id2a, sec13,
pklr, gata6, grna
